Organism: Arabidopsis thaliana
Source: Gene Ontology annotations
Aspect: molecular function
Evidence codes: IBA biological aspect of ancestor; IDA direct assay; IEA electronic annotation; IMP mutant phenotype; ISS sequence or structural similarity; TAS traceable author statement

Genes annotated directly (7):
- ACX1: enables, IDA PMID:10571860; IMP PMID:16146525; IEA; IBA; 1 more
- ACX2: enables, IDA PMID:10571860; IEA; IBA
- ACX3: enables, TAS PMID:15743450; IEA; IBA
- ACX4: enables, IDA PMID:10212254; IMP PMID:12682048; IEA; IBA
- ACX5: enables, IEA; IBA
- ACX6: enables, IEA; IBA
- AT3G06690: enables, IEA

GO term: acyl-CoA oxidase activity
Catalysis of the reaction: a 2,3-saturated acyl-CoA + O2 = a (2E)-enoyl-CoA + H2O2.
Identifier: GO:0003997
Parent terms: is a oxidoreductase activity, acting on the CH-CH group of donors, oxygen as acceptor
Child terms with annotated genes: short-chain fatty acyl-CoA oxidase activity (1); medium-chain fatty acyl-CoA oxidase activity (1)
